# sin3b

Organism: Homo sapiens
Source: Harmonizome dataset GeneRIF Biological Term Annotations
Set type: biological term
Association: gene-biological term associations from literature-supported statements describing functions of genes
Measurement: association by literature curation

SIN3 transcription regulator family member B.  (NCBI Entrez Gene Database, 23309)

Genes (7):
- RUNX1T1 (RUNX1 partner transcriptional co-repressor 1)
- HDAC1 (histone deacetylase 1)
- MYC (MYC proto-oncogene, bHLH transcription factor)
- E2F6 (E2F transcription factor 6)
- TP53 (tumor protein p53)
- COL1A2 (collagen type I alpha 2 chain)
- SIN3B (SIN3 transcription regulator family member B)
